Gene list: Seizure
Species: Homo sapiens
Database: Enrichr library GeDiPNet 2023
Set type: genes associated with a disease
Resource: http://gedipnet.bicnirrh.res.in/

Genes (350):
HYMAI, NIPA1, FRRS1L, NDST1, CHRNB4, ATXN10, FRMPD4, CLU, SIK1, RSRC1, NOS2, ABCC2, NPY, LBR, RNU4ATAC, SLC6A1, SCN1B, SLC25A22, LETM1, CACNA1D, FIG4, FOS, ZNF41, GCK, ALDH7A1,
RELN, TBCD, PRPS1, DRD2, MT-ATP6, MT-ND1, LINS1, ALDH5A1, IL6, CRIPT, CCK, ADRA2B, MT-TV, C9orf72, GDI1, PCDH19, MPDZ, CNR1, PIGV, SCARB2, GNB3, ALPL, EFHC1, MT-CO2, TREM2,
CNKSR2, MT-TH, ST3GAL5, BUB1B, PLAA, CHAT, ADRA1B, RPS6KA3, DRD1, MAPK10, APOE, CHRM1, ARX, COG4, CLASP1, ATP6AP2, TSC2, ACADM, GNB1, MT-TQ, ACHE, MICAL1, SLC25A19, SLC6A2, SCN8A,
PLAGL1, AIMP1, IMPA1, CHMP2B, PIGQ, CDKL5, GABRD, DYRK1A, SYN2, VPS11, MLC1, XK, KCNMA1, MID2, SQSTM1, NOS1, ASPA, MT-ND5, MT-CO1, GPT2, ALG13, CAT, BDNF, SLC30A1, TECR,
ST3GAL3, KCNA2, TXN2, PGAP3, LEP, HCN1, MED23, CLIP1, KCNA1, EZR, HCFC1, JRK, TRAPPC11, LGI1, AFG3L2, MAPT, PSAP, SLC2A1, IL1B, ST20-MTHFS, PAM, MAN1B1, KCNQ3, BCHE, USP27X,
FMN2, STXBP1, NGF, CHD2, MECP2, FOXG1, DRD3, CERS1, FGF2, MTOR, ABAT, RORB, POGZ, TSC1, SP110, PIGC, PVALB, ZNF81, SSTR2, NEK1, CASK, AGT, SOD2, IL1RAPL1, MT-CYB,
GRIA3, ANO10, CPA6, VCP, DCPS, IMPA2, PRKCD, MT-TC, MBOAT7, CACNA1A, CRH, CTNND2, MT-ND3, B3GALNT2, GAMT, STEEP1, RAI1, TRAPPC9, GPAA1, PGAP2, NEUROD2, FGF12, ARHGEF6, LMAN2L, MED25,
PRRT2, SLC9A6, GYS1, ACSF3, GRIA2, TPP1, ERCC3, HACE1, ACSL4, CHRNA3, CNTNAP2, OPRK1, SIGMAR1, MPLKIP, MT-ND4, CNTN2, TRH, NHLRC1, TNIK, SYP, THOC2, CACNA1C, SLC45A1, STAT3, SARS1,
GRIN2A, FGFR3, SLC8A1, SCN1A, D2HGDH, SST, CC2D1A, HTR1A, ALAD, ABCC8, METTL23, ACAT1, NSUN2, POMC, PIGM, PIGY, OXT, MT-TK, ADCYAP1, EARS2, MED12, RNF113A, ATP1A1, PTCHD1, REST,
MT-TF, MT-TL1, GNAO1, WARS2, TCF4, GABRB3, ADGRV1, CRBN, INS, PIGO, PSEN1, SLC17A7, GABRA1, ZC3H14, FA2H, FTSJ1, CACNA1H, POLG, TRIM8, KCNJ11, MT-TS2, SARDH, FBXO31, GAL, ZNF711,
SLC8A3, CERT1, RAB39B, ADORA2A, GAD2, SAMD12, TK2, GHRL, EPM2A, CLCN4, AGTR2, PHGDH, AP3D1, KDM5B, HNRNPU, PSPH, OPRM1, PDYN, ZFP57, CUX2, DMD, SCN2A, PNKP, SLC9A7, GRN,
PRSS12, ADGRG1, FERRY3, OSTM1, IFNB1, MT-ND6, MT-ND2, ANO3, GPHN, TUBA8, USP9X, PGAP1, WASHC4, CRADD, PIGL, KCTD7, PTGS2, IQSEC2, ERCC2, RAB27A, IDH2, MT-TS1, CNNM2, ARHGEF9, HTR1B,
CSTB, KCNT1, GABRG2, MIB1, GRIK2, PDX1, FAAH, TBC1D24, TUSC3, SLC1A1, GTF2H5, PPP3CA, CLN8, CHRNA4, GRIK1, DLG3, DNM1, MT-TW, ATP1A2, PLPPR1, STX1B, MT-CO3, NRP2, GABRA5, FTL,
PNPLA8, TMEM106B, SCN9A, TSPAN7, PIGP, RBFOX1, CHRNA5, UPF3B, MTHFS, PIGW, NGFR, CYP11A1, ATP7A, PLCB1, EDC3, CHRNA7, PAK3, ALG1, SLC12A5, APEX1, KCNQ2, ZNF142, MT3, GTF2E2, HNMT
